Set: negative regulation of platelet activation
Species: Homo sapiens
Database: Harmonizome dataset GO Biological Process Annotations 2025
Description: Any process that decreases the rate or frequency of platelet activation. Platelet activation is a series of progressive, overlapping events triggered by exposure of the platelets to subendothelial tissue. (Gene Ontology, GO_0010544)
Link: http://amigo.geneontology.org/amigo/term/GO:0010544
Set type: biological process
Association: gene-biological process associations from curated gene annotations
Measurement: association by literature curation

Genes (17):
ADAMTS18, ALOX12, APOE, C1QTNF1, CD9, CEACAM1, NANOS3, PDGFA, PDGFB, PDGFRA, PRKCD, PRKG1, SERPINE2, SH2B3, THBD, TMX1, TTF2
